Organism: Homo sapiens
Source: miEAA, NPInter mature

microRNAs (1):
- hsa-miR-605-5p

microRNA set: hsa circ 0002623
